Organism: Gallus gallus
Source: Gene Ontology annotations
Aspect: biological process
Evidence codes: IEA electronic annotation

Genes annotated directly: involved in, IEA (4):
ADIPOQ, SELENOK, TRPV4, TWIST1

GO term: positive regulation of monocyte chemotactic protein-1 production
Any process that activates or increases the frequency, rate, or extent of production of monocyte chemotactic protein-1.
Identifier: GO:0071639
Synonyms: positive regulation of CCL2 production; positive regulation of MCP-1 production
Parent terms: is a positive regulation of chemokine production; is a regulation of monocyte chemotactic protein-1 production
Regulates: positively regulates monocyte chemotactic protein-1 production
